# GO0042987 amyloid precursor protein catabolic process

Organism: Homo sapiens
Source: miEAA, miRWalk GO mature

microRNAs (20):
- hsa-miR-10a-5p
- hsa-miR-124-3p
- hsa-miR-145-5p
- hsa-miR-155-5p
- hsa-miR-183-5p
- hsa-miR-18a-3p
- hsa-miR-192-5p
- hsa-miR-21-5p
- hsa-miR-215-5p
- hsa-miR-24-3p
- hsa-miR-335-5p
- hsa-miR-339-5p
- hsa-miR-484
- hsa-miR-562
- hsa-miR-7-5p
- hsa-miR-769-5p
- hsa-miR-877-3p
- hsa-miR-92a-3p
- hsa-miR-93-3p
- hsa-miR-99a-5p
